clathrin coat of coated pit
Xenopus laevis, Gene Ontology annotations

The coat found on coated pits and the coated vesicles derived from coated pits; comprises clathrin and the AP-2 adaptor complex.

Identifier: GO:0030132
Parent terms: is a clathrin coat; is a plasma membrane protein complex; part of clathrin-coated pit
Child terms with annotated genes: AP-2 adaptor complex (3)
Aspect: cellular component
Evidence codes: IEA electronic annotation

Genes annotated directly: part of, IEA (8):
clta.L clta.S cltb.L cltb.S cltc.L cltc.S cltcl1.L cltcl1.S

Further genes annotated to more specific terms (3):
- ap2a1.L (adaptor related protein complex 2 subunit alpha 1 L homeolog)
- ap2a2.L (adaptor related protein complex 2 subunit alpha 2 L homeolog)
- ap2s1.L (adaptor related protein complex 2 subunit sigma 1 L homeolog)
